Organism: Macaca mulatta
Source: Gene Ontology annotations
Aspect: biological process
Evidence codes: IBA biological aspect of ancestor; IEA electronic annotation

Genes annotated directly (1):
- TREH (trehalase): involved in, IBA; IEA

GO term: trehalose catabolic process
The chemical reactions and pathways resulting in the breakdown of trehalose, a disaccharide that consists of two molecules of glucose and is isomeric with sucrose.
Identifier: GO:0005993
Synonyms: mycose catabolic process; mycose catabolism; mykose catabolic process; mykose catabolism; trehalose breakdown; trehalose catabolism
Parent terms: is a trehalose metabolic process; is a disaccharide catabolic process
